Organism: Rattus norvegicus
Source: Gene Ontology annotations
Aspect: biological process
Evidence codes: IEA electronic annotation; ISO sequence orthology; ISS sequence or structural similarity

Genes annotated directly (5):
- Nlrp3 (NLR family, pyrin domain containing 3): acts upstream of or within, ISO | involved in, ISS; IEA; ISO
- Kcnj8 (potassium inwardly-rectifying channel, subfamily J, member 8): acts upstream of or within, ISO
- Pycard (PYD and CARD domain containing): involved in, IEA; ISO
- Ccdc92 (coiled-coil domain containing 92): acts upstream of or within, ISO
- Gkn2 (gastrokine 2): acts upstream of or within, ISO

GO term: NLRP3 inflammasome complex assembly
The aggregation, arrangement and bonding together of a set of components to form the NLRP3 inflammasome complex, occurring at the level of an individual cell.
Identifier: GO:0044546
Synonyms: NALP3 inflammasome complex assembly
Parent terms: is a canonical inflammasome complex assembly
